# PMC11046830__F3

Organism: Homo sapiens
Source: Harmonizome dataset PFOCR Pathway Figure Associations 2024
Set type: pathway
Association: protein-pathway associations extracted from figures in published literature
Measurement: association by literature curation

Oxidative stress response in ECs (Pathway Figure Optical Character Recognition, )

Genes (7):
CAT FES MIF NLRP3 NOX4 NOX5 POLDIP2

Study: PMC11046830
Link: https://pfocr.wikipathways.org/figures/PMC11046830__F3.html
